Factor: HIF1A (hypoxia inducible factor 1 subunit alpha) (part 8 of 9)
Species: Homo sapiens
Database: GTRD 20.06
Method: at least one ChIP-seq meta-cluster of the factor in the promoter, -1000 to +100 bp from the transcription start site

Bound genes, continued:
RASSF3, RASSF3-AS1, RASSF4, RASSF5, RASSF6, RASSF7, RASSF8, RASSF8-AS1, RAVER1, RAVER2, RAX, RB1, RB1-DT, RB1CC1, RBAK, RBAK-RBAKDN, RBBP4, RBBP5, RBBP6, RBBP7, RBBP8, RBBP8NL, RBBP9, RBCK1, RBFA,
RBFOX2, RBIS, RBISP6, RBKS, RBL1, RBL2, RBM10, RBM11, RBM11P1, RBM12, RBM12B, RBM12B-AS1, RBM12B-DT, RBM14, RBM14-RBM4, RBM15, RBM15-AS1, RBM15B, RBM17, RBM18, RBM19, RBM20, RBM22, RBM22P4, RBM23,
RBM24, RBM25, RBM26, RBM26-AS1, RBM27, RBM27-POU4F3, RBM28, RBM3, RBM33, RBM33-DT, RBM34, RBM38, RBM39, RBM39P1, RBM4, RBM41, RBM42, RBM43, RBM45, RBM47, RBM48, RBM4B, RBM5, RBM6, RBM7,
RBM8A, RBMS1, RBMS2, RBMS3, RBMS3-AS2, RBMS3-AS3, RBMX, RBMX2, RBMXL1, RBP4, RBP5, RBPJ, RBPJL, RBPMS, RBSN, RBX1, RC3H1, RC3H1-DT, RC3H2, RCAN1, RCAN2, RCAN2-DT, RCAN3, RCBTB1, RCBTB2,
RCC1, RCC1L, RCC2, RCC2-AS1, RCCD1, RCE1, RCHY1, RCL1, RCN1, RCN2, RCN3, RCOR1, RCOR2, RCOR3, RCSD1, RD3, RDH10, RDH10-AS1, RDH11, RDH12, RDH13, RDH14, RDH5, RDM1, RDM1P5,
RDUR, RDX, RECK, RECQL, RECQL4, RECQL5, REEP1, REEP3, REEP4, REEP5, REEP6, REG1A, REG1B, REG4, REL, REL-DT, RELA, RELB, RELCH, RELL1, RELL2, RELN, RELT, REM2, REPIN1,
REPIN1-AS1, REPS1, REPS2, RER1, RERE, RERG, RERGL, RESF1, RESP18, REST, RET, RETREG1, RETREG2, RETREG3, RETSAT, REV1, REV3L, REX1BD, REXO1, REXO2, REXO4, REXO5, RF02164, RFC1, RFC2,
RFC3, RFC4, RFC5, RFESD, RFFL, RFK, RFKP3, RFNG, RFPL2, RFT1, RFTN1, RFWD3, RFX1, RFX2, RFX2-AS1, RFX3, RFX4, RFX5, RFX5-AS1, RFX6, RFX7, RFX8, RFXANK, RFXAP, RGCC,
RGL1, RGL2, RGL3, RGMA, RGMB, RGMB-AS1, RGP1, RGPD8, RGR, RGS10, RGS11, RGS12, RGS14, RGS16, RGS17, RGS19, RGS2, RGS20, RGS22, RGS3, RGS4, RGS5, RGS5-AS1, RGS6, RGS7,
RGS7BP, RGS9, RGS9BP, RHBDD1, RHBDD2, RHBDD3, RHBDF1, RHBDF2, RHBDL1, RHBDL2, RHBDL3, RHBG, RHCE, RHD, RHEB, RHEBL1, RHEX, RHNO1, RHOA, RHOB, RHOBTB1, RHOBTB2, RHOBTB2-AS1, RHOBTB3, RHOC,
RHOD, RHOF, RHOG, RHOH, RHOJ, RHOQ, RHOT1, RHOT2, RHOV, RHOXF1P1, RHPN1, RHPN1-AS1, RHPN2, RIBC1, RIBC2, RIC1, RIC8A, RIC8B, RICTOR, RIDA, RIF1, RIGI, RIIAD1, RILP, RILPL1,
RILPL2, RIMKLA, RIMKLB, RIMOC1, RIMS1, RIMS2, RIMS3, RIMS4, RIN1, RIN2, RIN3, RING1, RINL, RINT1, RIOK1, RIOK2, RIOK3, RIOX1, RIOX2, RIPK1, RIPK2, RIPK4, RIPOR1, RIPOR2, RIPOR3-AS1,
RIPPLY2, RIT1, RITA1, RLF, RLIG1, RLIM, RMC1, RMDN1, RMDN2, RMDN3, RMI1, RMI2, RMND1, RMND5A, RMND5B, RMP24, RMP64, RMRP, RN7SK, RN7SKP11, RN7SKP110, RN7SKP114, RN7SKP116, RN7SKP12, RN7SKP122,
RN7SKP134, RN7SKP140, RN7SKP152, RN7SKP160, RN7SKP169, RN7SKP175, RN7SKP187, RN7SKP190, RN7SKP192, RN7SKP193, RN7SKP205, RN7SKP218, RN7SKP223, RN7SKP226, RN7SKP239, RN7SKP241, RN7SKP259, RN7SKP270, RN7SKP276, RN7SKP285, RN7SKP29, RN7SKP292, RN7SKP298, RN7SKP34, RN7SKP38,
RN7SKP68, RN7SKP73, RN7SKP80, RN7SKP92, RN7SKP99, RN7SL1, RN7SL141P, RN7SL145P, RN7SL146P, RN7SL14P, RN7SL15P, RN7SL168P, RN7SL16P, RN7SL170P, RN7SL183P, RN7SL185P, RN7SL189P, RN7SL2, RN7SL237P, RN7SL239P, RN7SL240P, RN7SL299P, RN7SL3, RN7SL301P, RN7SL30P,
RN7SL333P, RN7SL346P, RN7SL369P, RN7SL371P, RN7SL381P, RN7SL394P, RN7SL417P, RN7SL418P, RN7SL41P, RN7SL423P, RN7SL429P, RN7SL444P, RN7SL446P, RN7SL454P, RN7SL469P, RN7SL470P, RN7SL472P, RN7SL473P, RN7SL496P, RN7SL498P, RN7SL507P, RN7SL518P, RN7SL521P, RN7SL525P, RN7SL531P,
RN7SL583P, RN7SL653P, RN7SL658P, RN7SL672P, RN7SL684P, RN7SL688P, RN7SL728P, RN7SL736P, RN7SL738P, RN7SL760P, RN7SL774P, RN7SL784P, RN7SL791P, RN7SL800P, RN7SL828P, RN7SL82P, RN7SL832P, RN7SL847P, RNA5-8SP7, RNA5S12, RNA5S17, RNA5SP111, RNA5SP112, RNA5SP119, RNA5SP131,
RNA5SP144, RNA5SP146, RNA5SP149, RNA5SP152, RNA5SP155, RNA5SP158, RNA5SP160, RNA5SP170, RNA5SP173, RNA5SP18, RNA5SP180, RNA5SP189, RNA5SP19, RNA5SP202, RNA5SP21, RNA5SP221, RNA5SP222, RNA5SP223, RNA5SP273, RNA5SP275, RNA5SP280, RNA5SP281, RNA5SP283, RNA5SP293, RNA5SP299,
RNA5SP319, RNA5SP320, RNA5SP323, RNA5SP328, RNA5SP34, RNA5SP341, RNA5SP371, RNA5SP38, RNA5SP382, RNA5SP385, RNA5SP40, RNA5SP410, RNA5SP411, RNA5SP412, RNA5SP413, RNA5SP423, RNA5SP432, RNA5SP44, RNA5SP440, RNA5SP442, RNA5SP445, RNA5SP478, RNA5SP481, RNA5SP490, RNA5SP528,
RNA5SP530, RNA5SP531, RNA5SP535, RNA5SP60, RNA5SP63, RNA5SP75, RNA5SP85, RNA5SP89, RNA5SP90, RNA5SP94, RNASE1, RNASE11, RNASE4, RNASE7, RNASE8, RNASEH1, RNASEH1-DT, RNASEH2A, RNASEH2B, RNASEH2C, RNASEK, RNASEK-C17orf49, RNASET2, RND1, RND2,
RND3, RNF10, RNF103, RNF103-CHMP3, RNF11, RNF111, RNF113A, RNF114, RNF115, RNF121, RNF122, RNF123, RNF126, RNF128, RNF13, RNF130, RNF135, RNF138, RNF138P2, RNF139, RNF139-DT, RNF14, RNF141, RNF144A, RNF144B,
RNF145, RNF146, RNF148, RNF149, RNF150, RNF152, RNF157, RNF157-AS1, RNF166, RNF167, RNF168, RNF169, RNF170, RNF175, RNF180, RNF181, RNF182, RNF183, RNF185, RNF187, RNF19A, RNF19B, RNF2, RNF20, RNF207,
RNF208, RNF212, RNF212B, RNF213, RNF213-AS1, RNF214, RNF215, RNF216, RNF216P1, RNF217, RNF220, RNF222, RNF223, RNF224, RNF227, RNF24, RNF25, RNF26, RNF31, RNF32, RNF32-DT, RNF34, RNF38, RNF39, RNF4,
RNF40, RNF41, RNF43, RNF44, RNF5, RNF6, RNF7, RNF8, RNFT1, RNFT1-DT, RNFT2, RNGTT, RNH1, RNMT, RNPC3, RNPC3-DT, RNPEP, RNPEPL1, RNPS1, RNU1-1, RNU1-103P, RNU1-108P, RNU1-114P, RNU1-123P, RNU1-132P,
RNU1-22P, RNU1-33P, RNU1-38P, RNU1-91P, RNU11, RNU11-6P, RNU12, RNU2-17P, RNU2-19P, RNU2-2, RNU2-22P, RNU2-4P, RNU2-51P, RNU2-52P, RNU2-54P, RNU2-63P, RNU2-72P, RNU2-7P, RNU4-1, RNU4-15P, RNU4-2, RNU4-25P, RNU4-29P, RNU4-38P, RNU4-41P,
RNU4-46P, RNU4-54P, RNU4-59P, RNU4-60P, RNU4-65P, RNU4-67P, RNU4-71P, RNU4ATAC, RNU4ATAC7P, RNU5A-1, RNU5A-4P, RNU5A-8P, RNU5B-1, RNU5D-1, RNU5E-1, RNU5E-3P, RNU5E-6P, RNU5F-1, RNU5F-3P, RNU5F-7P, RNU6-1, RNU6-1008P, RNU6-1013P, RNU6-1019P, RNU6-101P,
RNU6-1021P, RNU6-1039P, RNU6-1055P, RNU6-1062P, RNU6-108P, RNU6-1091P, RNU6-1093P, RNU6-1105P, RNU6-1106P, RNU6-1116P, RNU6-1136P, RNU6-1152P, RNU6-1158P, RNU6-1160P, RNU6-117P, RNU6-1184P, RNU6-118P, RNU6-11P, RNU6-120P, RNU6-1210P, RNU6-1227P, RNU6-1236P, RNU6-1243P, RNU6-1244P, RNU6-1245P,
RNU6-1250P, RNU6-1251P, RNU6-1256P, RNU6-1266P, RNU6-1271P, RNU6-1276P, RNU6-1281P, RNU6-1291P, RNU6-12P, RNU6-1300P, RNU6-1309P, RNU6-1324P, RNU6-1327P, RNU6-1336P, RNU6-143P, RNU6-144P, RNU6-145P, RNU6-170P, RNU6-178P, RNU6-197P, RNU6-2, RNU6-200P, RNU6-212P, RNU6-218P, RNU6-240P,
RNU6-243P, RNU6-246P, RNU6-25P, RNU6-260P, RNU6-266P, RNU6-26P, RNU6-273P, RNU6-288P, RNU6-289P, RNU6-293P, RNU6-296P, RNU6-302P, RNU6-316P, RNU6-331P, RNU6-340P, RNU6-345P, RNU6-349P, RNU6-369P, RNU6-375P, RNU6-380P, RNU6-406P, RNU6-407P, RNU6-40P, RNU6-411P, RNU6-429P,
RNU6-430P, RNU6-433P, RNU6-442P, RNU6-44P, RNU6-450P, RNU6-460P, RNU6-472P, RNU6-482P, RNU6-497P, RNU6-503P, RNU6-504P, RNU6-556P, RNU6-559P, RNU6-563P, RNU6-579P, RNU6-592P, RNU6-5P, RNU6-616P, RNU6-634P, RNU6-637P, RNU6-638P, RNU6-639P, RNU6-642P, RNU6-653P, RNU6-669P,
RNU6-673P, RNU6-681P, RNU6-687P, RNU6-693P, RNU6-7, RNU6-702P, RNU6-719P, RNU6-728P, RNU6-732P, RNU6-746P, RNU6-76P, RNU6-784P, RNU6-8, RNU6-813P, RNU6-817P, RNU6-821P, RNU6-823P, RNU6-826P, RNU6-82P, RNU6-831P, RNU6-857P, RNU6-863P, RNU6-864P, RNU6-883P, RNU6-889P,
RNU6-898P, RNU6-9, RNU6-921P, RNU6-923P, RNU6-925P, RNU6-928P, RNU6-92P, RNU6-937P, RNU6-942P, RNU6-948P, RNU6-94P, RNU6-951P, RNU6-956P, RNU6-975P, RNU6-987P, RNU6-992P, RNU6-993P, RNU6-999P, RNU6ATAC, RNU6ATAC11P, RNU6ATAC30P, RNU6ATAC32P, RNU6ATAC39P, RNU6ATAC7P, RNU7-1,
RNU7-115P, RNU7-116P, RNU7-130P, RNU7-155P, RNU7-181P, RNU7-182P, RNU7-186P, RNU7-195P, RNU7-20P, RNU7-26P, RNU7-27P, RNU7-2P, RNU7-35P, RNU7-3P, RNU7-54P, RNU7-60P, RNU7-6P, RNU7-73P, RNU7-81P, RNU7-99P, RNVU1-14, RNVU1-15, RNVU1-18, RNVU1-19, RNVU1-2,
RNVU1-21, RNVU1-22, RNVU1-23, RNVU1-27, RNVU1-2A, RNVU1-3, RNVU1-31, RNVU1-34, RNVU1-4, RNVU1-6, RNY1, RNY1P1, RNY1P16, RNY3, RNY4, RO60, ROBO1, ROBO2, ROBO3, ROBO4, ROCK1, ROCK1P1, ROCK2, ROGDI, ROM1,
ROMO1, ROPN1L, ROR1, ROR1-AS1, ROR2, RORA, RORA-AS1, RORA-AS2, RORB, RORC, ROSSALIND, RP1, RP2, RP9, RP9P, RPA1, RPA2, RPA3, RPAIN, RPAP1, RPAP2, RPAP3, RPE, RPEL1, RPF1,
RPF2, RPF2P2, RPGR, RPGRIP1, RPGRIP1L, RPH3A, RPH3AL, RPIA, RPL10, RPL10A, RPL10P15, RPL10P17, RPL11, RPL12, RPL12P22, RPL13, RPL13A, RPL13AP19, RPL13AP2, RPL13AP22, RPL13P, RPL13P10, RPL13P11, RPL13P5, RPL14,
RPL14P3, RPL15, RPL17, RPL17-C18orf32, RPL17P30, RPL17P31, RPL17P32, RPL17P41, RPL17P50, RPL18, RPL18A, RPL18P13, RPL19, RPL19P1, RPL21, RPL21P116, RPL21P117, RPL21P122, RPL21P18, RPL21P2, RPL21P25, RPL21P27, RPL21P34, RPL21P42, RPL21P75,
RPL21P9, RPL21P91, RPL22, RPL22L1, RPL22P16, RPL23, RPL23A, RPL23AP21, RPL23AP37, RPL23AP5, RPL23AP52, RPL23AP66, RPL23AP7, RPL23AP74, RPL23AP75, RPL23AP77, RPL23AP79, RPL23AP8, RPL23AP81, RPL23AP82, RPL23AP92, RPL23P11, RPL23P6, RPL24, RPL24P3,
RPL26, RPL26L1, RPL26L1-AS1, RPL26P11, RPL26P20, RPL26P32, RPL26P6, RPL26P8, RPL26P9, RPL27, RPL27A, RPL27AP6, RPL28, RPL29, RPL3, RPL30, RPL30P1, RPL30P13, RPL30P9, RPL31, RPL31P14, RPL31P25, RPL31P28, RPL31P29, RPL31P4,
RPL31P43, RPL31P44, RPL31P7, RPL32, RPL32P20, RPL32P27, RPL32P3, RPL32P30, RPL32P4, RPL34, RPL34-DT, RPL34P18, RPL34P31, RPL34P4, RPL34P6, RPL35, RPL35A, RPL35AP17, RPL35P1, RPL36, RPL36A, RPL36A-HNRNPH2, RPL36AL, RPL36AP1, RPL36AP21,
RPL36AP35, RPL36P1, RPL36P10, RPL36P6, RPL37, RPL37A, RPL37A-DT, RPL37AP9, RPL37P12, RPL37P13, RPL37P14, RPL37P15, RPL37P19, RPL37P20, RPL38, RPL39, RPL39L, RPL4, RPL41, RPL4P6, RPL5, RPL5P11, RPL5P2, RPL5P22, RPL5P24,
RPL5P28, RPL5P7, RPL5P9, RPL6, RPL6P11, RPL6P12, RPL6P23, RPL7, RPL7A, RPL7AP11, RPL7AP13, RPL7AP20, RPL7AP22, RPL7AP25, RPL7AP26, RPL7AP31, RPL7AP4, RPL7AP5, RPL7AP51, RPL7AP52, RPL7AP53, RPL7AP6, RPL7AP60, RPL7AP73, RPL7AP80,
RPL7L1, RPL7L1P8, RPL7P25, RPL7P29, RPL7P30, RPL7P37, RPL7P38, RPL7P7, RPL8, RPL9, RPL9P15, RPL9P24, RPLP0, RPLP0P2, RPLP1, RPLP1P3, RPLP2, RPN1, RPN2, RPP14, RPP21, RPP25, RPP25L, RPP30, RPP38,
RPP38-DT, RPP40, RPPH1, RPPH1-3P, RPRD1A, RPRD1B, RPRD2, RPRM, RPRML, RPS10, RPS10-NUDT3, RPS11, RPS11P1, RPS12, RPS13, RPS14, RPS15, RPS15A, RPS15AP1, RPS15AP20, RPS15AP22, RPS15AP26, RPS15AP28, RPS15AP29, RPS15AP31,
RPS15AP4, RPS15P8, RPS16, RPS17, RPS18, RPS19, RPS19BP1, RPS2, RPS20, RPS20P15, RPS20P20, RPS20P23, RPS20P25, RPS20P28, RPS20P29, RPS20P33, RPS21, RPS21-DT, RPS23, RPS23P3, RPS23P5, RPS24, RPS24P12, RPS25, RPS26,
RPS26P19, RPS27, RPS27A, RPS27AP2, RPS27AP3, RPS27AP4, RPS27AP6, RPS27L, RPS27P16, RPS27P22, RPS28, RPS29, RPS29P26, RPS2P24, RPS2P33, RPS2P37, RPS2P46, RPS3, RPS3A, RPS3AP46, RPS3AP55, RPS3AP6, RPS3P4, RPS4X, RPS4XP12,
RPS4XP16, RPS5, RPS5P5, RPS6, RPS6KA1, RPS6KA2, RPS6KA3, RPS6KA4, RPS6KA5, RPS6KB1, RPS6KB2, RPS6KC1, RPS6KL1, RPS6P11, RPS6P17, RPS6P9, RPS7, RPS7P7, RPS8, RPS9, RPSA, RPSAP1, RPSAP31, RPSAP52, RPSAP6,
RPSAP62, RPSAP74, RPTOR, RPUSD1, RPUSD2, RPUSD3, RPUSD4, RRAD, RRAGA, RRAGAP1, RRAGB, RRAGC, RRAGC-DT, RRAGD, RRAS, RRAS2, RRBP1, RREB1, RRM1, RRM2, RRM2B, RRN3, RRN3P1, RRP1, RRP12,
RRP15, RRP1B, RRP36, RRP7A, RRP7BP, RRP8, RRP9, RRS1, RRS1-DT, RSAD1, RSAD2, RSBN1, RSBN1L, RSF1, RSL1D1, RSL24D1, RSPH1, RSPH1-DT, RSPH14, RSPH3, RSPH4A, RSPO2, RSPRY1, RSRC1, RSRC2,
RSRP1, RSU1, RTBDN, RTCA, RTCB, RTEL1, RTEL1-TNFRSF6B, RTF1, RTF2, RTKN, RTKN2, RTL10, RTL5, RTL6, RTL8A, RTL8B, RTL8C, RTL9, RTN1, RTN2, RTN3, RTN4, RTN4IP1, RTN4R, RTN4RL1,
RTN4RL2, RTP3, RTP5, RTRAF, RTTN, RUBCN, RUBCNL, RUFY1, RUFY2, RUFY3, RUFY4, RUMY1, RUMY2, RUMY4, RUNDC1, RUNDC3A, RUNDC3B, RUNX1T1, RUNX2, RUNX3, RUSC1, RUSC1-AS1, RUSC2, RUSF1, RUSF1-DT,
RUVBL1, RUVBL2, RWDD1, RWDD2A, RWDD2B, RWDD3, RWDD3-DT, RWDD4, RXFP1, RXFP3, RXFP4, RXRA, RXRB, RXRG, RXYLT1, RYK, RYR1, RYR2, RYR3, S100A1, S100A10, S100A11, S100A12, S100A13, S100A14,
S100A16, S100A2, S100A3, S100A4, S100A5, S100A6, S100A9, S100PBP, S1PR1, S1PR2, S1PR3, S1PR5, SAA4, SAAL1, SAC3D1, SACK1A, SACK1B, SACK1D, SACK1E, SACK1F, SACK1G, SACK1H, SACM1L, SACS, SAE1,
SAFB, SAFB2, SAG, SALL2, SALL3, SALL4, SAMD10, SAMD11, SAMD12, SAMD13, SAMD14, SAMD15, SAMD3, SAMD4A, SAMD4B, SAMD5, SAMD7, SAMD8, SAMD9, SAMHD1, SAMM50, SAMTOR, SANBR, SAP130, SAP18,
SAP30, SAP30-DT, SAP30BP, SAP30BP-AS1, SAP30L, SAP30L-AS1, SAPCD1, SAPCD2, SAPCD2P4, SAR1A, SAR1B, SARAF, SARM1, SARNP, SARS1, SARS2, SART1, SART3, SASH1, SASS6, SAT1, SAT1-DT, SAT2, SATB1, SATB2,
SATB2-AS1, SATL1, SAV1, SAXO1, SAXO2, SAXO3, SAXO5, SAXO6, SAYSD1, SBDS, SBDSP1, SBF1, SBF2, SBF2-AS1, SBK1, SBK2, SBNO1, SBNO1-AS1, SBNO2, SBSN, SBSPON, SC5D, SCAANT1, SCAF1, SCAF11,
SCAF4, SCAF8, SCAI, SCAMP1, SCAMP1-AS1, SCAMP2, SCAMP3, SCAMP4, SCAMP5, SCAND1, SCAND3, SCAND3-AS1, SCAP, SCAPER, SCARA3, SCARA5, SCARB1, SCARB2, SCARF1, SCARF2, SCARNA13, SCARNA16, SCARNA17, SCARNA2, SCAT1,
SCAT8, SCCPDH, SCD, SCD5, SCEL, SCFD1, SCFD2, SCG2, SCG3, SCG5, SCGB1D2, SCGB2A1, SCGB2A2, SCGB2B2, SCGB3A1, SCGN, SCIN, SCIRT, SCLT1, SCLY, SCMH1, SCMH1-DT, SCML1, SCML2, SCML4,
SCN1A, SCN1B, SCN2A, SCN3A, SCN3B, SCN4B, SCN5A, SCN7A, SCN8A, SCN9A, SCNN1A, SCNN1B, SCNN1D, SCNN1G, SCO1, SCO2, SCOC, SCP2, SCP2D1, SCPEP1, SCRIB, SCRN1, SCRN2, SCRN3, SCRT1,
SCTR, SCTR-AS1, SCUBE1, SCUBE1-AS1, SCUBE2, SCUBE3, SCYL1, SCYL2, SCYL3, SDAD1, SDAD1P1, SDAD1P4, SDC1, SDC2, SDC3, SDC4, SDCBP, SDCBP2, SDCBP2-AS1, SDCBPP1, SDCCAG8, SDE2, SDF2, SDF2L1, SDF4,
SDHA, SDHAF1, SDHAF2, SDHAF3, SDHAF4, SDHAP1, SDHAP2, SDHAP3, SDHAP4, SDHB, SDHC, SDHD, SDK1, SDK1-AS1, SDK2, SDR16C5, SDR39U1, SDR42E1, SDS, SDSL, SEC11A, SEC11C, SEC13, SEC14L1, SEC14L2,
SEC14L4, SEC14L5, SEC16A, SEC1P, SEC22A, SEC22B, SEC22C, SEC23A, SEC23A-AS1, SEC23B, SEC23IP, SEC24A, SEC24B, SEC24B-AS1, SEC24C, SEC24D, SEC31A, SEC31B, SEC61A1, SEC61A2, SEC61B, SEC61G, SEC61G-DT, SEC62, SEC63,
SECISBP2, SECISBP2L, SECTM1, SEH1L, SEL1L, SEL1L2, SEL1L3, SELENBP1, SELENOF, SELENOH, SELENOI, SELENOK, SELENOM, SELENON, SELENOO, SELENOOLP, SELENOP, SELENOS, SELENOT, SELENOW, SELL, SEM1, SEMA3A, SEMA3B, SEMA3C,
SEMA3D, SEMA3E, SEMA3F, SEMA3F-AS1, SEMA3G, SEMA4A, SEMA4B, SEMA4C, SEMA4D, SEMA4F, SEMA4G, SEMA5A, SEMA5B, SEMA6A, SEMA6A-AS2, SEMA6B, SEMA6C, SEMA6D, SEMA7A, SENP1, SENP2, SENP3, SENP5, SENP6, SENP7,
SENP8, SEPHS1, SEPHS2, SEPSECS, SEPTIN1, SEPTIN10, SEPTIN11, SEPTIN2, SEPTIN3, SEPTIN4, SEPTIN4-AS1, SEPTIN5, SEPTIN6, SEPTIN7, SEPTIN7-DT, SEPTIN7P1, SEPTIN7P13, SEPTIN7P2, SEPTIN7P9, SEPTIN8, SEPTIN9, SEPTIN9-DT, SERAC1, SERBP1, SERF2,
SERGEF, SERHL, SERHL2, SERINC1, SERINC2, SERINC3, SERINC4, SERINC5, SERP1, SERPINA1, SERPINB1, SERPINB2, SERPINB5, SERPINB6, SERPINB7, SERPINB8, SERPINE1, SERPINE2, SERPINF1, SERPINH1, SERPINI1, SERTAD1, SERTAD2, SERTAD3, SERTAD3-AS1,
SERTAD4, SESN1, SESN2, SESN3, SESTD1, SET, SETBP1, SETBP1-DT, SETD1A, SETD1B, SETD2, SETD3, SETD4, SETD5, SETD6, SETD9, SETDB1, SETDB2, SETMAR, SETSIP, SETX, SEZ6, SEZ6L, SEZ6L2, SF1,
SF3A1, SF3A2, SF3A3, SF3B1, SF3B2, SF3B3, SF3B4, SF3B5, SF3B6, SFI1, SFMBT1, SFMBT2, SFN, SFPQ, SFR1, SFRP4, SFSWAP, SFT2D1, SFT2D2, SFT2D3, SFTA1P, SFTA2, SFTA3, SFTPC, SFXN1,
SFXN2, SFXN3, SFXN4, SFXN5, SGCA, SGCB, SGCD, SGCE, SGCZ, SGF29, SGIP1, SGK1, SGK3, SGMS1, SGMS2, SGO1, SGO2, SGPL1, SGPP1, SGPP2, SGSH, SGSM1, SGSM2, SGSM3, SGTA,
SGTB, SH2B1, SH2B2, SH2B3, SH2D1B, SH2D2A, SH2D3A, SH2D3C, SH2D4A, SH2D5, SH2D6, SH2D7, SH3BGR, SH3BGRL2, SH3BGRL3, SH3BP1, SH3BP2, SH3BP4, SH3BP5, SH3BP5-AS1, SH3BP5L, SH3D19, SH3GL1, SH3GL2, SH3GL3,
SH3GLB1, SH3GLB2, SH3KBP1, SH3PXD2A, SH3PXD2A-AS1, SH3PXD2B, SH3RF1, SH3RF2, SH3RF3, SH3TC1, SH3TC2, SH3TC2-DT, SH3YL1, SHANK1, SHANK2, SHARPIN, SHB, SHBG, SHC1, SHC2, SHC4, SHCBP1, SHF, SHFL, SHH,
SHISA2, SHISA3, SHISA4, SHISA5, SHISA7, SHISA8, SHISA9, SHKBP1, SHLD1, SHLD2, SHLD3, SHMT1, SHMT2, SHOC1, SHOC2, SHOX2, SHPK, SHPRH, SHQ1, SHROOM1, SHROOM2, SHROOM3, SHROOM4, SHTN1, SIAE,
SIAH1, SIAH2, SIDT1, SIDT2, SIGIRR, SIGLEC15, SIGLEC6, SIGMAR1, SIK2, SIK3, SIKE1, SIL1, SIM2, SIMC1, SIN3A, SIN3B, SINHCAF, SIPA1, SIPA1L1, SIPA1L1-AS1, SIPA1L2, SIPA1L3, SIRAL1, SIRAL2, SIRLNT,
SIRPA, SIRPB1, SIRPB2, SIRPD, SIRPG, SIRPG-AS1, SIRT1, SIRT2, SIRT3, SIRT5, SIRT6, SIRT7, SIT1, SIVA1, SIX1, SIX2, SIX3-AS1, SIX4, SIX5, SIX6, SKA1, SKA2, SKA3, SKAP1, SKAP2,
SKI, SKIC2, SKIC3, SKIC8, SKIDA1, SKIL, SKOR1, SKOR1-AS1, SKP1, SKP2, SLA, SLAIN1, SLAIN2, SLAMF7, SLAMF9, SLBP, SLC10A1, SLC10A3, SLC10A5, SLC10A7, SLC11A1, SLC11A2, SLC12A1, SLC12A2, SLC12A2-DT,
SLC12A4, SLC12A5, SLC12A5-AS1, SLC12A6, SLC12A7, SLC12A8, SLC12A9, SLC12A9-AS1, SLC13A3, SLC14A1, SLC14A2, SLC15A3, SLC15A4, SLC16A1, SLC16A10, SLC16A11, SLC16A13, SLC16A14, SLC16A14P1, SLC16A2, SLC16A3, SLC16A4, SLC16A5, SLC16A6, SLC16A7,
SLC16A8, SLC16A9, SLC17A1, SLC17A5, SLC17A6, SLC17A7, SLC17A8, SLC17A9, SLC18B1, SLC19A1, SLC19A2, SLC19A3, SLC1A1, SLC1A2, SLC1A2-AS2, SLC1A3, SLC1A3-AS1, SLC1A4, SLC1A5, SLC1A6, SLC1A7, SLC20A1, SLC20A2, SLC22A11, SLC22A15,
SLC22A17, SLC22A2, SLC22A23, SLC22A3, SLC22A31, SLC22A4, SLC22A5, SLC22A7, SLC22A8, SLC23A1, SLC23A2, SLC24A1, SLC24A3, SLC24A3-AS1, SLC24A4, SLC25A1, SLC25A10, SLC25A11, SLC25A12, SLC25A13, SLC25A14, SLC25A15, SLC25A16, SLC25A17, SLC25A19,
SLC25A20, SLC25A21, SLC25A21-AS1, SLC25A22, SLC25A23, SLC25A24, SLC25A25, SLC25A26, SLC25A27, SLC25A28, SLC25A29, SLC25A3, SLC25A30, SLC25A32, SLC25A33, SLC25A34, SLC25A35, SLC25A36, SLC25A37, SLC25A38, SLC25A39, SLC25A4, SLC25A40, SLC25A42, SLC25A43,
SLC25A44, SLC25A45, SLC25A46, SLC25A48, SLC25A48-AS1, SLC25A5, SLC25A5-AS1, SLC25A51, SLC25A53, SLC25A5P5, SLC25A6, SLC26A1, SLC26A11, SLC26A2, SLC26A3, SLC26A4, SLC26A5, SLC26A6, SLC26A7, SLC26A9, SLC27A1, SLC27A2, SLC27A3, SLC27A4, SLC27A5,
SLC27A6, SLC28A2, SLC28A2-AS1, SLC28A3-AS1, SLC29A1, SLC29A2, SLC29A3, SLC29A4, SLC2A1, SLC2A1-DT, SLC2A10, SLC2A11, SLC2A12, SLC2A13, SLC2A14, SLC2A2, SLC2A3, SLC2A4, SLC2A4RG, SLC2A5, SLC2A6, SLC2A8, SLC2A9, SLC2A9-AS1, SLC30A1,
SLC30A10, SLC30A3, SLC30A4, SLC30A5, SLC30A6, SLC30A6-DT, SLC30A6P1, SLC30A7, SLC30A8, SLC30A9, SLC31A1, SLC31A2, SLC33A1, SLC33A2, SLC34A1, SLC34A3, SLC35A1, SLC35A2, SLC35A3, SLC35A4, SLC35A5, SLC35B1, SLC35B2, SLC35B3, SLC35B4,
SLC35C1, SLC35D1, SLC35D2, SLC35D4, SLC35E1, SLC35E2B, SLC35E3, SLC35E4, SLC35F1, SLC35F2, SLC35F3, SLC35F4, SLC35F5, SLC35F6, SLC35G1, SLC35G2, SLC35H1, SLC36A1, SLC36A3, SLC36A4, SLC37A1, SLC37A2, SLC37A3, SLC37A4, SLC38A1,
SLC38A10, SLC38A11, SLC38A12, SLC38A2, SLC38A2-AS1, SLC38A3, SLC38A4, SLC38A4-AS1, SLC38A5, SLC38A6, SLC38A7, SLC38A8, SLC38A9, SLC39A1, SLC39A10, SLC39A11, SLC39A13, SLC39A13-AS1, SLC39A14, SLC39A2, SLC39A3, SLC39A4, SLC39A6, SLC39A7, SLC39A8,
SLC39A9, SLC3A2, SLC40A1, SLC41A1, SLC41A2, SLC41A3, SLC41A3-AS1, SLC43A1, SLC43A2, SLC43A3, SLC44A1, SLC44A2, SLC44A3, SLC44A3-AS1, SLC44A4, SLC45A3, SLC45A4, SLC46A1, SLC46A2, SLC46A3, SLC47A1, SLC47A2, SLC48A1, SLC49A3, SLC49A4,
SLC4A10, SLC4A11, SLC4A1AP, SLC4A1APP2, SLC4A2, SLC4A3, SLC4A4, SLC4A5, SLC4A7, SLC4A8, SLC4A8-AS1, SLC50A1, SLC51B, SLC52A1, SLC52A2, SLC52A3, SLC5A2, SLC5A3, SLC5A4-AS1, SLC5A6, SLC60A1, SLC60A2, SLC60A2-DT, SLC60A2P1, SLC61A1,
SLC66A1, SLC66A1LP, SLC66A2, SLC66A3, SLC67A1, SLC67A1-AS, SLC67A2, SLC68A1, SLC6A11, SLC6A12, SLC6A12-AS1, SLC6A13, SLC6A14, SLC6A15, SLC6A17-AS1, SLC6A20, SLC6A3, SLC6A4, SLC6A6, SLC6A7, SLC6A8, SLC6A9, SLC71A1, SLC71A2, SLC71A3P,
SLC75A1, SLC7A1, SLC7A11, SLC7A11-AS1, SLC7A2, SLC7A5, SLC7A5P1, SLC7A6, SLC7A6OS, SLC7A7, SLC7A8, SLC8A1, SLC8A2, SLC8A3, SLC8B1, SLC9A1, SLC9A2, SLC9A3-OT1, SLC9A5, SLC9A6, SLC9A7, SLC9A8, SLC9B1, SLC9B2, SLC9C1,
SLC9C2, SLC9D1, SLCO1B1, SLCO1B3, SLCO1C1, SLCO2A1, SLCO2B1, SLCO3A1, SLCO4A1, SLCO4A1-AS1, SLCO5A1, SLCO5A1-AS1, SLEAR, SLF1, SLF2, SLFN11, SLFN12, SLFN13, SLFN5, SLIRP, SLIRP-OT1, SLIT1, SLIT2, SLIT3, SLITRK2,
SLITRK3, SLITRK6, SLK, SLMAP, SLN, SLPI, SLTM, SLU7, SLURP1, SLX4, SLX4IP, SLX9, SMAD1, SMAD2, SMAD3, SMAD3-AS1, SMAD4, SMAD5, SMAD6, SMAD7, SMAD9, SMAGP, SMAP1, SMAP2, SMARCA2,
SMARCA4, SMARCA5, SMARCAD1, SMARCAD1-DT, SMARCAL1, SMARCB1, SMARCC1, SMARCC2, SMARCD1, SMARCD2, SMARCD3, SMARCE1, SMBD1P, SMC1A, SMC1B, SMC2, SMC3, SMC4, SMC5, SMC6, SMCHD1, SMCO1, SMCO2, SMCO4, SMCR8,
SMDT1, SMG1, SMG1P1, SMG1P3, SMG1P5, SMG5, SMG6, SMG7, SMG7-AS1, SMG8, SMG9, SMIM1, SMIM10, SMIM10L1, SMIM10L2A, SMIM10L2B, SMIM12, SMIM13, SMIM14, SMIM14-DT, SMIM15, SMIM15P2, SMIM19, SMIM2-AS1, SMIM20,
SMIM24, SMIM26, SMIM29, SMIM29-AS1, SMIM30, SMIM35, SMIM36, SMIM5, SMIM7, SMKR1, SMNDC1, SMO, SMOC1, SMOC2, SMOX, SMPD1, SMPD2, SMPD3, SMPD4, SMPD4BP, SMPDL3A, SMPDL3B, SMPX, SMS, SMTN,
SMTNL2, SMU1, SMUG1, SMURF1, SMURF2, SMYD2, SMYD3, SMYD3-AS1, SMYD4, SMYD5, SNAI1, SNAI2, SNAI3, SNAI3-AS1, SNAP23, SNAP25, SNAP25-AS1, SNAP29, SNAP47, SNAP91, SNAPC1, SNAPC2, SNAPC3, SNAPC4, SNAPC5,
SNAPIN, SNCA, SNCAIP, SNCAIP-AS3, SNCB, SNCG, SND1, SNED1, SNF8, SNHG1, SNHG10, SNHG11, SNHG12, SNHG15, SNHG16, SNHG17, SNHG18, SNHG19, SNHG20, SNHG21, SNHG25, SNHG26, SNHG28, SNHG29, SNHG3,
SNHG31, SNHG32, SNHG33, SNHG4, SNHG5, SNHG7, SNHG8, SNIP1, SNN, SNORA11B, SNORA11F, SNORA13, SNORA14B, SNORA16A, SNORA17A, SNORA17B, SNORA21, SNORA23, SNORA24, SNORA24B, SNORA26, SNORA38, SNORA3A, SNORA41, SNORA44,
SNORA48, SNORA49, SNORA50B, SNORA50C, SNORA57, SNORA63, SNORA63B, SNORA72, SNORA73, SNORA73A, SNORA74, SNORA74D, SNORA78, SNORA80B, SNORA80C, SNORA84, SNORC, SNORD101, SNORD104, SNORD111, SNORD113-3, SNORD114-16, SNORD114-20, SNORD114-21, SNORD114-22,
SNORD114-23, SNORD114-24, SNORD114-26, SNORD114-27, SNORD114-28, SNORD114-29, SNORD114-5, SNORD114-9, SNORD115-3, SNORD118, SNORD124, SNORD12C, SNORD13, SNORD13P3, SNORD15A, SNORD17, SNORD18B, SNORD19, SNORD19B, SNORD1C, SNORD2, SNORD22, SNORD24, SNORD25, SNORD26,
SNORD27, SNORD33, SNORD35B, SNORD37, SNORD42B, SNORD43, SNORD45C, SNORD46, SNORD48, SNORD50B, SNORD51, SNORD54, SNORD55, SNORD56B, SNORD58A, SNORD58B, SNORD59A, SNORD60, SNORD61, SNORD70, SNORD72, SNORD83A, SNORD84, SNORD88C, SNORD93,
SNORD95, SNORD98, snoZ196, SNPH, SNRK, SNRNP200, SNRNP25, SNRNP27, SNRNP35, SNRNP40, SNRNP48, SNRNP70, SNRPA, SNRPA1, SNRPA1-DT, SNRPB, SNRPB2, SNRPC, SNRPCP8, SNRPD1, SNRPD2, SNRPD3, SNRPE, SNRPEP8, SNRPF,
SNRPF-DT, SNRPG, SNRPN, SNTB1, SNTB2, SNTG1, SNTG2, SNTG2-AS1, SNU13, SNUPN, SNURF, SNW1, SNX1, SNX10, SNX10-AS1, SNX11, SNX12, SNX13, SNX14, SNX15, SNX16, SNX17, SNX18, SNX19, SNX2,
SNX21, SNX24, SNX25, SNX25P1, SNX27, SNX29, SNX3, SNX30, SNX30-DT, SNX31, SNX32, SNX33, SNX4, SNX5, SNX6, SNX7, SNX8, SNX9, SOAT1, SOBP, SOCS1, SOCS2, SOCS2-AS1, SOCS3, SOCS3-DT,
SOCS4, SOCS5, SOCS6, SOCS7, SOD1, SOD1P3, SOD2, SOD3, SOHLH2, SON, SORBS1, SORBS2, SORBS3, SORCS1, SORCS2, SORCS3, SORD, SORL1, SORL1-AS1, SORT1, SOS1, SOS2, SOSTDC1, SOWAHA, SOWAHB,
SOWAHC, SOWAHD, SOX12, SOX13, SOX14, SOX15, SOX2, SOX2-OT, SOX21, SOX21-AS1, SOX5, SOX5-AS1, SOX6, SOX7, SOX8, SOX9, SOX9-AS1, SP1, SP100, SP110, SP140, SP140L, SP2, SP3, SP4,
SP5, SP6, SP7, SP8, SPA17, SPAAR, SPACA1, SPACA5, SPACA6, SPACA9, SPAG1, SPAG16, SPAG17, SPAG4, SPAG5, SPAG7, SPAG8, SPAG9, SPAM1, SPARC, SPART, SPAST, SPATA1, SPATA13, SPATA16,
SPATA17, SPATA18, SPATA2, SPATA20, SPATA24, SPATA2L, SPATA32, SPATA33, SPATA4, SPATA41, SPATA6, SPATA6L, SPATA7, SPATC1L, SPATS1, SPATS2, SPATS2L, SPC24, SPC25, SPCS1, SPCS2, SPCS3, SPCS3-AS1, SPDEF, SPDL1,
SPDYA, SPDYC, SPECC1, SPECC1-DT, SPECC1L, SPECC1L-ADORA2A, SPEF1, SPEF2, SPEG, SPEN, SPEN-AS1, SPESP1, SPG11, SPG21, SPHAR, SPHK1, SPHK2, SPICE1, SPIDR, SPIN1, SPIN2A, SPIN2B, SPIN3, SPIN4, SPINDOC,
SPINK1, SPINK13, SPINK2, SPINK4, SPINK5, SPINK6, SPINK7, SPINT1, SPINT1-AS1, SPINT2, SPIRE1, SPIRE2, SPMAP2, SPMAP2L, SPMIP4, SPMIP6, SPMIP8, SPNS1, SPNS2, SPNS3, SPOCD1, SPOCK1, SPOCK2, SPOCK3, SPON2,
SPOP, SPOPL, SPOUT1, SPP1, SPPL2A, SPPL2B, SPPL3, SPR, SPRED1, SPRED2, SPRED3, SPRING1, SPRR1A, SPRR2B, SPRTN, SPRY1, SPRY2, SPRY3, SPRY4, SPRYD3, SPRYD4, SPRYD7, SPSB1, SPSB3, SPSB4,
SPTAN1, SPTB, SPTBN1, SPTBN2, SPTBN4, SPTBN5, SPTLC1, SPTLC2, SPTLC3, SPTSSA, SPTSSB, SPTY2D1, SPX, SQLE, SQLE-DT, SQOR, SQSTM1, SRA1, SRBD1, SRC, SRCAP, SRCAP-AS1, SRCIN1, SRD5A1, SRD5A3,
SRD5A3-AS1, SREBF1, SREBF2, SREK1, SREK1IP1, SRF, SRFBP1, SRGAP1, SRGAP2, SRGAP2B, SRGAP2C, SRGAP3, SRGN, SRI, SRM, SRMS, SRP14, SRP14-DT, SRP19, SRP54, SRP68, SRP72, SRP72P2, SRP9, SRPK1,
SRPK2, SRPK2P1, SRPRA, SRPRB, SRPX, SRPX2, SRR, SRRD, SRRM1, SRRM1P1, SRRM2, SRRM2-AS1, SRRM3, SRRM4, SRRM5, SRRT, SRSF1, SRSF10, SRSF11, SRSF2, SRSF3, SRSF4, SRSF5, SRSF6, SRSF7,
SRSF8, SRSF9, SRXN1, SS18, SS18L1, SS18L2, SSB, SSBP1, SSBP2, SSBP3, SSBP4, SSC4D, SSC5D, SSH1, SSH2, SSH3, SSNA1, SSPN, SSPN-AS1, SSR1, SSR1P2, SSR2, SSR3, SSR4, SSR4P1,
SSRP1, SSTR2, SSTR3, SSTR5, SSTR5-AS1, SSU72, SSU72-AS1, SSUH2, SSX2IP, ST13, ST14, ST18-AS3, ST20, ST20-MTHFS, ST3GAL1, ST3GAL2, ST3GAL3, ST3GAL4, ST3GAL5, ST3GAL6, ST6GAL1, ST6GAL2, ST6GALNAC1, ST6GALNAC2, ST6GALNAC3,
ST6GALNAC4, ST6GALNAC5, ST6GALNAC6, ST7-AS1, ST7-AS2, ST7-OT4, ST7L, ST8SIA1, ST8SIA4, ST8SIA6-AS1, STAB1, STAC, STAG1, STAG1-DT, STAG2, STAG3, STAG3L3, STAG3L4, STAG3L5P, STAM, STAM-DT, STAM2, STAMBP, STAMBPL1, STAP2,
STARD10, STARD13, STARD3, STARD3NL, STARD4, STARD4-AS1, STARD5, STARD6, STARD7, STARD8, STARD9, STAT1, STAT2, STAT3, STAT4, STAT4-AS1, STAT5A, STAT5B, STAT6, STATH, STAU1, STAU2, STAU2-AS1, STBD1, STC1,
STC2, STEAP1, STEAP1B-AS1, STEAP2, STEAP2-AS1, STEAP3, STEAP4, STEEP1, STIL, STIM1, STIM1-AS1, STIM2, STIM2-AS1, STIMATE, STIMATE-MUSTN1, STING1, STIP1, STK10, STK11, STK11IP, STK16, STK17A, STK17B, STK24, STK25,
STK26, STK3, STK31, STK32A, STK32B, STK32C, STK33, STK35, STK36, STK38, STK38L, STK39, STK4, STK4-DT, STK40, STKLD1, STMN1, STMN3, STMN4, STMND1, STMP1, STN1, STOM, STOML1, STOML2,
STON1, STON1-GTF2A1L, STON2, STOX1, STOX2, STPG1, STPG2, STPG2-AS1, STPG4, STRA6, STRADA, STRADB, STRAP, STRBP, STRIP1, STRIP2, STRN, STRN3, STRN4, STT3A, STT3A-AS1, STT3B, STUB1, STUB1-DT, STUM,
STX10, STX11, STX12, STX16, STX16-NPEPL1, STX17, STX18, STX18-AS1, STX19, STX1A, STX1B, STX2, STX3, STX4, STX5, STX5-DT, STX6, STX7, STX8, STXBP1, STXBP2, STXBP3, STXBP4, STXBP5, STXBP5-AS1
